Organism: Homo sapiens
Source: CellMarker 2.0
Tissue: Bone marrow
Condition: Colorectal Cancer

Marker genes (1):
- PECAM1 (platelet and endothelial cell adhesion molecule 1): reported as CD31; experiment (PMID 35422106)

Cell type: Stromal cell, Bone marrow, Colorectal Cancer
Cell Ontology: CL:0000499
Papers: Membrane marker selection for segmenting single cell spatial proteomics data. Nature communications 2022 (PMID 35422106)
